# TAL2 (TAL bHLH transcription factor 2)

Organism: Homo sapiens
Source: ChEA3 tissue library, innate immunity
Content: genes co-expressed with the factor in samples of this tissue

Co-expressed genes (300):
SLC25A28, SLAMF1, ZNRF1, APOL2, CTNNBL1, NOD1, ACOX3, IL1RN, LRG1, PTX3, HPN, ANGPTL4, ISG20, TMEM54, N4BP2L1, FFAR3, STAT4, SLAMF7, SLCO3A1, PML, PHF11, FPGS, CFAP99, NECTIN2, SPATA31E1,
TRIP10, SERPINB1, ADA, PTGIR, BAG1, TMEM63B, IL27, RND1, PRPF3, TRADD, GPR42, EHD1, CTD-3088G3.8, DYNLT1, CAPSL, PLGRKT, APOL1, SHFL, STAT5A, TRIM25, STX5, ARID5A, CCL5, SOCS1, RP11-430K21.2,
NANS, DNAAF1, RHCG, SCN1B, RP11-234B24.6, BATF2, SOCS3, IL15, CYRIA, ETV3L, ELL, ISG15, DHX58, GGCT, IL15RA, NEURL3, MUC1, OGFR, ABTB2, SBSN, RBM22, DYRK3, LYZL2, PRR5, ETV7,
PPP3CC, ITPKC, CDCA4, BCL2A1, TNIP1, HES4, FBXL8, IFI35, PERM1, BCL3, BATF, MAD2L2, CCDC9, MAMLD1, PARP12, PDGFRL, HLX, GPR132, TICAM1, TRAF3IP2, CD40, GNRH2, ZNF277, C1orf21, TNFSF9,
GFPT2, ADIRF, CCDC71L, HAPLN3, CYP7B1, TSLP, MCOLN2, PTGES3P1, KRTCAP3, GMEB2, IL19, TNFAIP8, MMAA, HAS1, CDC42EP2, IL2RA, HERC6, SSTR2, NFKB2, RIPK1, TNIP3, CASP5, ADRB2, UBE2S, PANX1,
SERPINB3, RNF31, LRRFIP2, ADPRS, IFI44, SQOR, RTP4, IL10, ICAM1, CT45A11P, CNP, HDX, SOD2, OASL, RNF19B, TDRD7, CEBPD, GPRC5A, ANKLE2, SMIM3, MOV10, MAD2L1BP, OPTN, ZBTB42, STRIP2,
CDKN1A, FSD1L, DNAJB6, RP11-397E7.4, RIGI, WI2-1896O14.1, RELA, KISS1R, PTPN2, MX2, PI4K2B, ZNF200, IL7, TRAF1, BLVRA, RP11-574K11.31, GBP2, MRPL32, EPOP, RASL11A, C2orf76, SYTL4, NCOA7, TXNL4B, MRPS24,
TRIM26, HPCA, RPL6P9, GTF2B, WBP4, GPAT4, CDK9, NAPA, KMO, RBCK1, MFHAS1, RBM17, ELK1, HERC5, ACOT9, TSPAN33, ATP10A, GGN, CMAHP, C11orf91, RDH14, EZH2, HIVEP2, TMEM217, LITAF,
SDC4, MEFV, PGM5, MB21D2, RHOU, KLF9, SAP30BP, SBNO2, SPSB1, TJP2, CGAS, DDX60L, RSAD2, CHMP4B, CCM2, ADAMTS4, ADAD2, EXOC3L1, RAD9A, TMPRSS13, GCH1, ACOD1, YJU2, SETP9, LIMS2,
DCP1A, CDKN2B, LHX2, VPS9D1, MASTL, PPIAP28, ACTN2, WDR86, THAP3, DUSP2, MOB2, PNPT1, AKAP3, TMEM140, ANO7L1, SPATA2, NOCT, SP140L, PARP10, SHF, C18ORF21, TRMT44, LIMK2, ASTL, PXT1,
HELZ2, NABP1, MGAT2, ATF7IP2, ELL2, CD274, ZP3, RIPOR3, NDUFA9, SLC41A2, SH2D3A, TLCD1, RTCB, STOML1, PLEKHN1, SNCG, RBBP8, GADD45G, IL36A, GRAMD2B, RHOC, SERPINB4, SYTL3, ADORA2A, NIPAL4,
GTPBP1, CREB3, DDX60, GADD45B, G0S2, PTPN1, NMRK1, UBE2Z, DNAI3, GCKR, TENT2, DEFB1, ZGPAT, C8orf76, TTC4, LACTB, TTC38, PFKFB3, SAT1, RP11-705C15.2, PRDM8, USP18, HES1, TNFRSF6B, RPSAP47
